# bone marrow disease

Organism: Danio rerio
Source: Alliance of Genome Resources disease annotations
Further genes annotated only to more specific terms: 386
Evidence codes: IEA electronic annotation

A hematopoietic system disease that is located in the bone marrow.

Associated genes (3):
- tp53 (tumor protein p53): marker via orthology, IEA based on TP53 (Hsa)
- gstp1.2 (glutathione S-transferase pi 1.2): implicated via orthology, IEA based on GSTP1 (Hsa)
- gstp1.1 (glutathione S-transferase pi 1.1): implicated via orthology, IEA based on GSTP1 (Hsa)

Identifier: DOID:4961
Synonyms: bone marrow diseases; bone marrow disorder
Parent terms: is a hematopoietic system disease
Child terms with annotated genes: myelodysplastic/myeloproliferative neoplasm (18); polycythemia (38); Bone Marrow Neoplasms (291); Bone Marrow Failure Disorders (123)
